Disease: blepharophimosis
Species: Homo sapiens
Database: Rat Genome Database disease ontology annotations
Description: An eyelid disease that is characterized by abnormal narrowness of the palpebral fissure in the horizontal direction caused by the lateral displacement of the medial canthi of the eyelids.
Identifier: DOID:10348
Synonyms: blepharophimoses
Parent terms: is a physical disorder; is a eyelid disease; is a Eye Abnormalities
Child terms with annotated genes: Ohdo syndrome (4); blepharophimosis-impaired intellectual development syndrome (1); Kaufman oculocerebrofacial syndrome (1); Van den Ende-Gupta syndrome (1); blepharophimosis, ptosis, and epicanthus inversus syndrome (1); Marden-Walker Syndrome (1); Intellectual Developmental Disorder with Dysmorphic Facies and Ptosis (2)
Evidence codes: IAGP association of genotype and phenotype

Genes annotated directly (22):
- PAK3 (p21 (RAC1) activated kinase 3): IAGP from ClinVar PMID:25741868
- KAT6B (lysine acetyltransferase 6B): IAGP from ClinVar PMID:25741868
- FAT1 (FAT atypical cadherin 1): IAGP from ClinVar PMID:25741868
- HSPG2 (heparan sulfate proteoglycan 2): IAGP from ClinVar PMID:27521129
- UBE3B (ubiquitin protein ligase E3B): IAGP from ClinVar PMID:23687348
- HUWE1 (HECT, UBA and WWE domain containing E3 ubiquitin protein ligase 1): IAGP from ClinVar PMID:25741868
- EP300 (EP300 lysine acetyltransferase): IAGP from ClinVar PMID:25741868
- SMARCA2 (SWI/SNF related BAF chromatin remodeling complex subunit ATPase 2): IAGP from ClinVar PMID:25741868
- CLCN4 (Cl-/H+ antiporter 4): IAGP from ClinVar PMID:25741868
- ZBTB18 (zinc finger and BTB domain containing 18): IAGP from ClinVar
- SOX11 (SRY-box transcription factor 11): IAGP from ClinVar PMID:25741868
- CREBBP (CREB binding lysine acetyltransferase): IAGP from ClinVar PMID:25741868
- EXOSC9 (exosome component 9): IAGP from ClinVar PMID:25741868
- MED13L (mediator complex subunit 13L): IAGP from ClinVar
- SETD1A (SET domain containing 1A, histone lysine methyltransferase): IAGP from ClinVar PMID:25741868
- ARID1B (AT-rich interaction domain 1B): IAGP from ClinVar PMID:24674232
- CDK13 (cyclin dependent kinase 13): IAGP from ClinVar PMID:25741868
- PIEZO2 (piezo type mechanosensitive ion channel component 2): IAGP from ClinVar PMID:24726473
- FOXL2 (forkhead box L2): IAGP from ClinVar PMID:25741868
- TRAF7 (TNF receptor associated factor 7): IAGP from ClinVar PMID:25741868
- KMT2A (lysine methyltransferase 2A): IAGP from ClinVar PMID:22795537; IAGP from ClinVar PMID:25741868
- CDC45 (cell division cycle 45): IAGP from ClinVar PMID:28492532

Further genes annotated to more specific terms (4):
BRPF1, MED12, RPL10L, SCARF2
